Organism: Homo sapiens
Source: miEAA, NPInter mature

microRNAs (20):
- hsa-miR-1197
- hsa-miR-1231
- hsa-miR-1248
- hsa-miR-127-3p
- hsa-miR-128-3p
- hsa-miR-1286
- hsa-miR-1299
- hsa-miR-142-3p
- hsa-miR-151a-3p
- hsa-miR-193b-3p
- hsa-miR-30b-3p
- hsa-miR-30d-3p
- hsa-miR-30e-3p
- hsa-miR-3155a
- hsa-miR-3185
- hsa-miR-3188
- hsa-miR-4262
- hsa-miR-500a-3p
- hsa-miR-544b
- hsa-miR-942-5p

microRNA set: SEC14L2
